Organism: Homo sapiens
Source: miEAA, miRPathDB GO Biological process mature

microRNAs (4):
hsa-miR-29a-3p hsa-miR-4448 hsa-miR-6772-3p hsa-miR-4268

microRNA set: regulation of midbrain dopaminergic neuron differentiation
